negative regulation of transcription by RNA polymerase III
Schizosaccharomyces pombe, Gene Ontology annotations

Any process that stops, prevents, or reduces the frequency, rate or extent of transcription mediated by RNA polymerase III.

Identifier: GO:0016480
Synonyms: down regulation of transcription from RNA polymerase III promoter; down-regulation of transcription from RNA polymerase III promoter; downregulation of transcription from RNA polymerase III promoter; negative regulation of transcription from Pol III promoter; negative regulation of transcription from RNA polymerase III promoter
Parent terms: is a regulation of transcription by RNA polymerase III; is a negative regulation of DNA-templated transcription
Regulates: negatively regulates transcription by RNA polymerase III
Aspect: biological process
Evidence codes: EXP inferred from experiment; IBA biological aspect of ancestor; IDA direct assay; IEA electronic annotation

Genes annotated directly (1):
- maf1 (RNA polymerase III-inhibiting protein Maf1): involved in, IDA PMID:15590667; EXP PMID:31833215; IEA; IBA
